Organism: Mus musculus
Source: Mouse Genome Informatics, Mammalian Phenotype annotations of single-gene genotypes

Genes whose perturbation gives this phenotype (15):
- Whl (wheels): Whl/Whl<+> PMID:7635289; Whl/Whl<+> PMID:8821757
- Csnk1e (casein kinase 1, epsilon): Csnk1e<tm1.1Asil>/Csnk1e<tm1.1Asil> PMID:18400165; Csnk1e<tm1.1Drw>/Csnk1e<tm1.1Drw> PMID:19414593
- Fyn (Fyn proto-oncogene, Src family tyrosine kinase): Fyn<tm1Yik>/Fyn<tm1Yik> PMID:10869499; Fyn<tm1Yik>/Fyn<+> PMID:10869499
- Rgs16 (regulator of G-protein signaling 16): Rgs16<tm1Sia>/Rgs16<tm1Sia> PMID:21610730
- Impa1 (inositol (myo)-1(or 4)-monophosphatase 1): Impa1<Rgsc01846>/Impa1<Rgsc01846> PMID:24554717
- Tmtrav: Tmtrav/Tmtrav<+>
- Play41: Play41/Play41<+> PMID:15248865
- Clock (clock circadian regulator): Clock<m1Jt>/Clock<+> PMID:23580255; Clock<m1Jt>/Clock<m1Jt> PMID:8171325; Clock<m1Jt>/Clock<m1Jt> PMID:9160756
- Per1: Per1<tm1Drw>/Per1<tm1Drw> PMID:15031135
- Ciart (circadian associated repressor of transcription): Ciart<tm1a(KOMP)Wtsi>/Ciart<tm1a(KOMP)Wtsi> PMID:24737000; Ciart<tm1a(KOMP)Wtsi>/Ciart<+> PMID:24737000; Ciart<Gt(IST11761C7)Tigm>/Ciart<Gt(IST11761C7)Tigm> PMID:24736997
- Cry2 (cryptochrome circadian regulator 2): Cry2<tm1Asn>/Cry2<tm1Asn> PMID:10518585; Cry2<tm1Jhjh>/Cry2<tm1Jhjh> PMID:10217146; Cry2<tm1.1Yf>/Cry2<tm1.1Yf> PMID:25288642
- Opn4 (opsin 4 (melanopsin)): Opn4<tm4(DTA)Saha>/Opn4<tm4(DTA)Saha> PMID:18432195
- Csnk1d (casein kinase 1, delta): Csnk1d<tm1.1Drw>/Csnk1d<+> PMID:19414593
- Atp1a3 (ATPase, Na+/K+ transporting, alpha 3 polypeptide): Atp1a3<Myk>/Atp1a3<+> PMID:22025725
- Fbxl3 (F-box and leucine-rich repeat protein 3): Fbxl3<Ovtm>/Fbxl3<Ovtm>; Fbxl3<Ovtm>/Fbxl3<+>; Fbxl3<Afh>/Fbxl3<+> PMID:15248865; 10 more

Phenotype: prolonged circadian behavior period
increase in the cycle length of a behavior expressed when exposed to constant conditions without temporal cues
Identifier: MP:0020469
Synonyms: prolonged circadian behaviour period
Parent terms: is a abnormal circadian behavior period
